# calcineurin-NFAT signaling cascade

Organism: Mus musculus
Source: Gene Ontology annotations
Aspect: biological process
Evidence codes: IBA biological aspect of ancestor; IDA direct assay; IEA electronic annotation; IGI genetic interaction; IMP mutant phenotype; ISO sequence orthology; ISS sequence or structural similarity

Any intracellular signal transduction in which the signal is passed on within the cell by activation of a member of the NFAT protein family as a consequence of NFAT dephosphorylation by Ca(2+)-activated calcineurin. The cascade begins with calcium-dependent activation of the phosphatase calcineurin. Calcineurin dephosphorylates multiple phosphoserine residues on NFAT, resulting in the translocation of NFAT to the nucleus. The cascade ends with regulation of transcription by NFAT. The calcineurin-NFAT cascade lies downstream of many cell surface receptors, including G protein-coupled receptors (GPCRs) and receptor tyrosine kinases (RTKs) that signal to mobilize calcium ions (Ca2+).

Genes annotated directly (13):
- Adgrb2 (adhesion G protein-coupled receptor B2): involved in, ISS; ISO
- Nfam1 (Nfat activating molecule with ITAM motif 1): involved in, IBA; ISO; ISS PMID:12615919
- Nfat5 (nuclear factor of activated T cells 5): involved in, IBA
- Nfatc1 (nuclear factor of activated T cells, cytoplasmic, calcineurin dependent 1): acts upstream of or within, IMP PMID:19233265 | involved in, IBA; IEA; ISO
- Nfatc2 (nuclear factor of activated T cells, cytoplasmic, calcineurin dependent 2): acts upstream of or within, IGI with Ppp3ca PMID:18676376 | involved in, IBA; IEA
- Nfatc3 (nuclear factor of activated T cells, cytoplasmic, calcineurin dependent 3): acts upstream of or within, IGI with Ppp3ca PMID:18676376; IGI with Ppp3r1 (occurs in dorsal root ganglion) PMID:19179536 | involved in, IBA; IEA
- Nfatc4 (nuclear factor of activated T cells, cytoplasmic, calcineurin dependent 4): acts upstream of or within, IGI with Ppp3r1 (occurs in dorsal root ganglion) PMID:19179536 | involved in, IBA; IEA
- Ppp3ca (protein phosphatase 3, catalytic subunit, alpha isoform): acts upstream of or within, IGI with Nfatc2 PMID:18676376; IGI with Nfatc3 PMID:18676376; IDA PMID:19188439; IDA PMID:21427212; 3 more | involved in, IBA; ISO
- Ppp3cb (protein phosphatase 3, catalytic subunit, beta isoform): involved in, IEA; ISO
- Ppp3r1 (protein phosphatase 3, regulatory subunit B, alpha isoform (calcineurin B, type I)): acts upstream of or within, IGI with Nfatc3 PMID:19179536; IGI with Nfatc4 PMID:19179536 | involved in, IBA; IEA; ISO
- Rcan1 (regulator of calcineurin 1): acts upstream of or within, IGI with Rcan2 (occurs in fibroblast) PMID:16648267; IGI with Rcan2 (occurs in T cell) PMID:16648267; IGI with Rcan2 (occurs in skeletal muscle tissue) PMID:16648267; IMP (occurs in fibroblast) PMID:16648267
- Rcan2 (regulator of calcineurin 2): acts upstream of or within, IGI with Rcan1 (occurs in fibroblast) PMID:16648267; IGI with Rcan1 (occurs in T cell) PMID:16648267; IGI with Rcan1 (occurs in skeletal muscle tissue) PMID:16648267; IMP (occurs in fibroblast) PMID:16648267
- Tprg1l (transformation related protein 63 regulated 1 like): acts upstream of or within, IDA PMID:31787876

Genes annotated directly: involved in, ISO (4):
Akap5, Ppp3cc, Orai1, Dyrk1a

Identifier: GO:0033173
Parent terms: is a calcineurin-mediated signaling
